Organism: Homo sapiens
Source: miEAA, GO Annotations indirect mature

microRNAs (1):
- hsa-miR-1-3p

microRNA set: pyroptosome complex assembly (GO:1904270)
